# Spastic Diplegia

Organism: Homo sapiens
Source: Enrichr library GeDiPNet 2023
Set type: genes associated with a disease
Resource: http://gedipnet.bicnirrh.res.in/

Genes (31):
AASS, ACP5, ADD3, ALDH3A2, AP1S2, ATRX, BCOR, CTNNB1, ELP2, FTL, GAD1, GCDH, GLRX5, HUWE1, KCNJ10, LAMA2, NAA10, NDE1, NTRK2, PNP, POMC, PQBP1, PTPN11, RAB3GAP1, RAB3GAP2,
SEPSECS, SIX6, SOX2, SPAST, TAF1, TUBB3
